Organism: Homo sapiens
Source: Alliance of Genome Resources disease annotations
Evidence codes: IAGP association of genotype and phenotype; IEA electronic annotation

Associated genes (1):
- HSPG2 (heparan sulfate proteoglycan 2): implicated via orthology, IEA based on Hspg2 (Mmu) | implicated, IAGP

Disease: Schwartz-Jampel syndrome 1
A syndrome characterized by neuromyotonia and chondrodysplasia that has material basis in hypomorphic mutations in the HSPG2 gene on chromosome 1p36.
Identifier: DOID:0090005
Synonyms: Aberfeld syndrome; Burton skeletal dysplasia; Burton syndrome; Catel-Hempel syndrome; Catel-Hempel type dysostosis enchondralis metaepiphysaria; Kniest-like dysplasia with pursed lips and ectopia lentis
Parent terms: is a autosomal recessive disease; is a syndrome; is a osteochondrodysplasia; is a Ectopia Lentis; is a Microstomia
